GOMF_PHOSPHATASE_INHIBITOR_ACTIVITY
Homo sapiens, MSigDB 2026.2.Hs, GO molecular function

phosphatase inhibitor activity

Exact source: GO:0019212

Members (50):
RCAN1 PPP1R10 PPP1R9B PPP1R1C MGAT5 STYX CIP2A PPP4R4 PPP1R11 PABIR2 PTN CTNND1 CRY2 TESC URI1 PPP1R26 SIRPA PPP1R14D PPP1R2 PPP1R2P1 PPP1R1B PRR3 PPP1R14C PPP1R14A BOD1
YWHAE TIPRL CABIN1 PPME1 MYOZ1 TPRN PPP1R2B PPP1R1A HSP90B1 STYXL1 PPP1R2C YWHAB ENSA LGALS3 PABIR3 LMTK2 SAG PPP1R14B PABIR1 PPP1R8 TRIR ARPP19 PPP1R17 SET ANP32E
